# heightened

Organism: Homo sapiens
Source: Harmonizome dataset GeneRIF Biological Term Annotations
Set type: biological term
Association: gene-biological term associations from literature-supported statements describing functions of genes
Measurement: association by literature curation

Genes (68):
ACE, ACVR2B, ADH1B, ADORA2B, ALDH2, ALOX12, APOB, APP, CD40, CDKN2B, COMT, CRP, DRD3, DRD4, ENTPD1, ETS2, F9, FERMT2, FKBP5, GATA3, GLI1, HSPB1, HTR1A, IDO1, IL10,
IL12B, IL22, JUN, KCNJ11, KCNN3, KIF18A, KRAS, LCN2, MAOA, MAP2K1, MECP2, MEFV, MSTN, NFE2L2, NOD1, NPPB, NPSR1, P2RY12, PARK7, PDGFB, PLCB1, PRKCD, PSEN1, PTGS2, PTPN6,
RNLS, RTN4R, SLC6A4, SNAI2, SPARC, SPHK1, STAT6, SYK, TAS2R38, TCF7L2, TERT, TGFB1, TGM2, TLX1, TPH1, UNC119, VCAM1, XDH
